GOBP_CLUSTERING_OF_VOLTAGE_GATED_POTASSIUM_CHANNELS
Homo sapiens, MSigDB 2026.2.Hs, GO biological process

clustering of voltage-gated potassium channels

Exact source: GO:0045163

Members (5):
- CNTNAP2 (contactin associated protein 2)
- DLG2 (discs large MAGUK scaffold protein 2)
- KCNIP2 (potassium voltage-gated channel interacting protein 2)
- CNTN2 (contactin 2)
- KCNB1 (potassium voltage-gated channel subfamily B member 1)
